Relations of Homo sapiens TNR in MSigDB transcription factor motif sets, through Pathway Commons

TNR has its expression controlled by ATP12A; CEBPA; FOXA1; FOXF2; FOXJ1; FOXJ2; NFE2L1; PDX1; TEF; VDR; YY1.